Organism: Homo sapiens
Source: miEAA, miRPathDB GO Biological process mature

microRNAs (1):
- hsa-miR-34a-3p

microRNA set: regulation of fatty acid biosynthetic process
